# Sarcoidosis

Organism: Homo sapiens
Source: Enrichr library DisGeNET
Set type: genes associated with a disease
Resource: https://www.disgenet.org

Genes (235):
ACE, ACKR4, ACTB, ADAMDEC1, AGER, AGT, AGTR1, AGTR2, ALB, ANXA11, ANXA2, ANXA6, APOM, ARHGEF5, ATP8A2, ATXN2, BAG3, BTNL2, C1orf141, C6orf15, CASR, CAT, CCL15, CCL16, CCL19,
CCL2, CCL22, CCL5, CCR2, CCR5, CCR7, CD14, CD163, CD3G, CD68, CD80, CD86, CDH4, CDKN1A, CEL, CFH, CFTR, CHI3L1, CHIT1, CMA1, COL1A1, COL3A1, COPD, CR1, CSF1,
CSF2, CX3CR1, CXCL10, CXCL12, CXCL5, CXCL8, CXCL9, CXCR3, CXCR4, CYP27B1, ERG, ERVK-11, ERVK-12, ERVK-2, ERVK-22, ESAT, F2R, FAM117B, FAS, FCGR2A, FCGR3B, FLNB, FLT1, FOS, FOXP3,
FSCN1, GAPDH, GLB1, GLI1, GLRX, GPR162, GTF2H4, H3P44, HAVCR1, HAVCR2, HCG23, HGF, HLA-A, HLA-B, HLA-C, HLA-DPB1, HLA-DQA1, HLA-DQB1, HLA-DRA, HLA-DRB1, HLA-DRB3, HLA-DRB4, HLA-G, HLA-V, HP,
HSPA1A, HSPA1B, HSPA1L, HSPA4, ICOSLG, IFN1@, IFNA1, IFNA13, IFNA17, IFNA2, IFNG, IGF1, IGFBP2, IGFBP3, IGFBP4, IGHG1, IGKC, IL15, IL17A, IL18, IL18R1, IL1A, IL1B, IL1RN, IL2,
IL2RA, IL4, IL4I1, IL5, IL6, IL7, IL9, IL9R, ISG20, ITGAE, KDR, KIR2DL1, KRT8, LINC01149, LINC02571, LOC102723996, LOC105369230, LTA, MANBA, MBL2, MBL3P, MCAM, MIF, MMP12, MMP14,
MNAT1, MOK, MPP1, MRC1, MST1, MUC1, MUC5B, NCAM1, NCOA3, NFKBIA, NOD1, NOD2, NOTCH4, NR3C1, NT5C3A, NXF1, OR5V1, P4HB, PAM, PARP9, PCDHGC3, PDGFA, PIK3R3, POLG2, PON1,
PPARG, PPARGC1A, PSMB2, PSMD12, PTGS2, PTHLH, RAB23, RBM45, RPL32, S100A8, S100A9, S100B, SCGB1A1, SEC14L2, SELE, SLC11A1, SLC27A5, SLC3A2, SLC44A4, SOAT1, SOCS1, SOD2, SPP1, ST8SIA4, STAT1,
TAC1, TACR1, TAP1, TAP2, TCOF1, TERF1, TERT, TGFB1, TGFB2, TGFB3, TIMELESS, TLR2, TLR4, TNC, TNF, TNFRSF13B, TNFRSF1A, TNFRSF25, TRBV20OR9-2, TRH, TSBP1, TWIST1, TYK2, UBASH3B, USO1,
VARS1, VDR, VEGFA, VTCN1, WDR19, WG, WHR1, XAF1, XIAP, ZSCAN12
